long-chain fatty acid metabolic process (GO:0001676)
Caenorhabditis elegans, WormEnrichr library GO Biological Process GeneRIF

Set type: genes linked to the term through PubMed papers that mention both

Genes (9):
elo-2, elo-5, elo-6, let-767, ndg-4, nhr-25, pept-1, sbp-1, tmem-135
